Organism: Drosophila melanogaster
Source: Gene Ontology annotations
Aspect: biological process
Evidence codes: IBA biological aspect of ancestor

Genes annotated directly (3):
- CG2930 (uncharacterized protein): involved in, IBA
- CG9444 (uncharacterized protein): involved in, IBA
- yin (yin): involved in, IBA

GO term: dipeptide import across plasma membrane
The directed movement of a dipeptide from outside of a cell, across the plasma membrane and into the cytosol.
Identifier: GO:0140206
Parent terms: is a dipeptide transmembrane transport; is a oligopeptide import across plasma membrane
